Disease: inappropriate ADH syndrome
Species: Homo sapiens
Database: Rat Genome Database disease ontology annotations
Description: A pituitary gland disease resulting from excessive production of antidiuretic hormone (ADH).
Identifier: DOID:3401
Synonyms: Antidiuretic Hormone, Inappropriate Secretion; Inappropriate Vasopressin Secretion Syndrome; Schwartz Bartter Syndrome; SIADH; syndrome of inappropriate ADH (SIADH) secretion; syndrome of inappropriate antidiuretic hormone secretion
Parent terms: is a syndrome; is a pituitary gland disease; is a Water-Electrolyte Imbalance
Child terms with annotated genes: nephrogenic syndrome of inappropriate antidiuresis (1)
Evidence codes: EXP inferred from experiment; IAGP association of genotype and phenotype

Genes annotated directly (2):
- GIGYF1 (GRB10 interacting GYF protein 1): IAGP from ClinVar PMID:25741868
- AVP (arginine vasopressin): EXP from CTD PMID:112579

Further genes annotated to more specific terms (1):
AVPR2
